# xenobiotic transport

Organism: Bos taurus
Source: Gene Ontology annotations
Aspect: biological process
Evidence codes: IBA biological aspect of ancestor; IEA electronic annotation

The directed movement of a xenobiotic into, out of or within a cell, or between cells, by means of some agent such as a transporter or pore. A xenobiotic is a compound foreign to the organism exposed to it. It may be synthesized by another organism (like ampicilin) or it can be a synthetic chemical.

Genes annotated directly (1):
- ABCC1 (ATP binding cassette subfamily C member 1): involved in, IBA

Genes annotated directly: involved in, IEA (35):
A0AAA9TZ11, ABCA3, ABCB1, ABCB5, ABCC10, ABCC11, ABCC13, ABCC3, ABCC4, ABCC5, ABCG2, GJA1, LOC100299180, LOC100337076, LOC100337390, LOC100847574, LOC100848700, LOC101906567, LOC107131247, LOC509854, LOC515333, LOC520016, LOC521568, LOC523126, LOC528412,
NR1I2, SLC22A1, SLC22A2, SLC22A3, SLC22A6, SLC22A8, SLC31A1, SLC43A3, SLC47A1, SLC67A1

Further genes annotated to more specific terms (7):
ABCC2, SLC47A2, SLC37A3, SLC17A3, RALBP1, ABCB11, ATP8B1

Identifier: GO:0042908
Parent terms: is a transport
Child terms with annotated genes: xenobiotic transmembrane transport (7); xenobiotic export from cell (9); xenobiotic transport across blood-brain barrier (1)
